megalencephalic leukoencephalopathy with subcortical cysts 1
Homo sapiens, GenCC gene-disease validity submissions

Identifier: MONDO:0024555

Genes (2):
- GPRC5B (G protein-coupled receptor class C group 5 member B): strong (autosomal dominant, Labcorp Genetics (formerly Invitae)) PMID:37143309
- MLC1 (modulator of VRAC current 1): definitive (autosomal recessive, Ambry Genetics); definitive (autosomal recessive, ClinGen) PMID:12189496 PMID:18757878; strong (autosomal recessive, Labcorp Genetics (formerly Invitae)) PMID:11254442 PMID:12939431; definitive (autosomal recessive, Myriad Women's Health); 3 more
